CAMK2B (calcium/calmodulin dependent protein kinase II beta)
Homo sapiens, KEA3, The Kinase Library library

Content: substrates predicted from peptide-array kinase motifs

Predicted substrates (742):
AARSD1, ABCF1, ABTB3, ACTN2, AFDN, AFG3L2, AGO2, AHCTF1, AHNAK, AJUBA, AKAP11, AKAP12, AKAP8, AKAP9, ALDH1A3, ALOX5, ANAPC2, ANK1, ANKHD1, ANKRD11, ANKRD27, ANKRD33B, ANKRD34A, ANKRD36, ANKS1A,
ANLN, ANTXR1, AP3B1, APBA1, APC, APOBR, AQP2, ARAP3, ARFGEF3, ARHGAP11A, ARHGAP21, ARHGAP23, ARHGAP29, ARHGAP39, ARHGAP44, ARHGEF18, ARHGEF2, ARHGEF26, ARHGEF35, ARHGEF5, ARHGEF6, ARHGEF7, ARID5A, ARPP21, ARVCF,
ASAP1, ASH2L, ATAD5, ATF7, ATF7-NPFF, ATF7IP, ATG2B, ATL3, ATP10A, ATP1A1, ATP2B1, ATP6V0A2, BAP1, BATF3, BBS10, BCL10, BCL7A, BCLAF3, BCORL1, BECN1, BEGAIN, BIN2, BIVM-ERCC5, BLM, BLTP1,
BMP2K, BOD1L1, BPTF, BRAF, BRD7, BUD13, BYSL, CACNB2, CAMK2A, CAMK2D, CARD14, CARMIL1, CBARP, CBX1, CCDC6, CCDC69, CCDC85C, CCDC88A, CCNF, CCNT1, CCSAP, CD163L1, CD276, CD2AP, CD2BP2,
CDC37L1, CDC42EP1, CDCA7L, CDK11A, CDK11B, CDR2, CECR2, CENPU, CEP112, CEP128, CEP162, CEP170, CEP250, CEP295, CEP72, CEP78, CFAP410, CHAF1A, CHD2, CHD3, CHD4, CHD6, CHD8, CHD9, CHGA,
CHGB, CHRM3, CIC, CKM, CLASP2, CLK1, CLK3, CLK4, CMYA5, CNOT12, CNOT3, CNTROB, CORO7, CRBN, CRY1, CSTF3, CTAGE15, CTAGE4, CTAGE6, CTAGE8, CTAGE9, CTDP1, CTF1, CTNND1, CTNND2,
CWF19L2, CYBA, DAB2IP, DCAF8, DCLRE1A, DCLRE1C, DCP1B, DDX10, DDX46, DEK, DENND2C, DENND4A, DFFA, DGCR8, DHX34, DHX57, DISP2, DIXDC1, DLG5, DLGAP1, DMD, DNAJB1, DNAJC1, DNAJC17, DOCK1,
DOCK7, DOCK8, DOK1, DOT1L, DRD3, DSP, DST, DVL2, DYNC1I1, EAPP, EEF1G, EEIG2, EHBP1, EHBP1L1, EIF4B, EIF4ENIF1, EIF5B, ELF4, ELFN1, ELFN2, EME1, EPB41L1, EPB41L2, EPS8L2, ERBB3,
ERBIN, ERCC5, ERRFI1, ESCO2, ESYT1, ETAA1, ETFA, EVL, EXO1, EXOC2, FANCM, FARP2, FBH1, FBLN2, FBP1, FBXO41, FERMT2, FGD1, FGD6, FGFR4, FIP1L1, FKBP15, FLNB, FOXO1, FRMD4B,
FRMPD4, FTSJ3, FURIN, FXR2, FYB1, GAK, GAS2L1, GBF1, GCFC2, GIGYF2, GIT2, GLCE, GOLGA3, GPATCH8, GPBP1, GPBP1L1, GPSM1, GPSM2, GRIA1, GRIN2A, GRIN2B, GRIP1, GSX2, GTF2I, GTF3C1,
GYS1, HDAC4, HECW2, HEPACAM, HERC4, HEXIM2, HID1, HIRIP3, HIVEP1, HIVEP3, HMBOX1, HMGA1, HMGA2, HMGN3, HMGXB4, HNF4A, HOMER3, HOOK3, HP1BP3, HRC, HTT, HUWE1, IFT140, IFT43, IFT54,
IL1RAP, ILDR2, INCENP, ING5, INO80, INPP5E, INTS1, IQSEC1, IQSEC2, IRF3, IRS4, IRX2, IRX5, ITGB4, ITPRID2, ITSN1, IWS1, JCAD, JPH3, JPT1, KAT6A, KCNK5, KCNQ1, KCTD3, KDM2B,
KDM4B, KIAA1549L, KIAA1614, KIAA1671, KIDINS220, KIF13A, KIF1C, KLC4, KNSTRN, KXD1, LAD1, LARP7, LASP1, LATS1, LATS2, LCA5, LCK, LEMD2, LEO1, LIG1, LIMA1, LIMCH1, LIMD1, LMNA, LMO7,
LMOD1, LONP1, LPP, LRATD2, LRFN1, LRRC41, LRRC7, LSM1, LSP1, LTV1, LYST, MACF1, MAD1L1, MAP1A, MAP1B, MAP3K4, MAPT, MAST2, MAST4, MASTL, MATR3, MBP, MCF2L, MCM8, MECP2,
MFAP1, MIA2, MIA3, MICAL3, MIDEAS, MIIP, MINDY4, MIS18BP1, MKNK1, MLF1, MLLT1, MLXIP, MLXIPL, MORF4L2, MPHOSPH8, MRPS18B, MRTFA, MRTO4, MTFR1, MTMR1, MTMR7, MTSS2, MTUS1, MTUS2, MVB12A,
MVD, MXRA5, MYBBP1A, MYBL1, MYCBP2, MYCT1, MYH10, MYO18A, MYO1E, MYO5A, NAB1, NACA, NACA2, NAMPT, NAP1L4, NAV1, NAV2, NAV3, NBEAL2, NCAPH, NCBP1, NCOA7, NCOR1, NDE1, NEDD4,
NELFE, NEMF, NES, NFATC3, NFATC4, NFIX, NGDN, NIN, NKD2, NKTR, NOL8, NOTCH1, NPM3, NSD2, NSD3, NSMF, NSRP1, NSUN2, NUCKS1, NUCLEOLIN, NUDC, NUP98, OBSCN, ORAI1, ORC2,
OTUD4, PACS1, PACS2, PAG1, PALM2AKAP2, PARD3, PARD3B, PASD1, PAXBP1, PBDC1, PBRM1, PBXIP1, PCGF6, PCIF1, PCNX1, PDAP1, PDCD11, PDCL, PDE1B, PDZD2, PEA15, PELP1, PEX1, PEX19, PEX5L,
PFKFB3, PFKL, PGM1, PHF24, PHF3, PHF8, PHKA1, PHLPP2, PI4KA, PIEZO2, PIGR, PIP5K1A, PITPNM1, PLA2G4A, PLCB3, PLCD1, PLCH2, PLEC, PNISR, PNN, POGZ, POLR1F, POLR3C, PPFIBP1, PPFIBP2,
PPIG, PPIP5K2, PPP1R12A, PPP1R12B, PPP1R13L, PPP1R15A, PPP1R1B, PPP1R3E, PPP1R9B, PPP2R3A, PRCC, PRICKLE2, PRKAG3, PRKAR1A, PRKAR1B, PRKAR2B, PROB1, PROSER2, PROX1, PRP4K, PRPF38B, PRPF40A, PRRC2B, PRRC2C, PRUNE1,
PSMG1, PTDSS1, PTPN7, PTPRN2, R3HDM1, RAB11FIP3, RAB3GAP1, RABEP1, RABGEF1, RALA, RALBP1, RALGAPA1, RAP1GAP, RASAL2, RASSF6, RBM12B, RBM15, RBM17, RBM19, RBM28, RC3H2, RCC1, RCOR1, RCOR3, RECQL4,
REPS1, REPS2, RERE, RETREG3, REV3L, RIC8A, RICTOR, RIF1, RILP, RIMS1, RMDN3, RMI1, RNF168, RNF169, RNF20, RNF31, RPAP2, RPL22L1, RPL27A, RPLP1, RRAD, RREB1, RRP12, RSF1, RTN2,
RTN4, SAAL1, SALL2, SALL3, SAMD4A, SAMD4B, SAMD9, SAP30, SAP30L, SASH1, SASH3, SAXO6, SCAF11, SCEL, SCG2, SCLT1, SCML4, SCRIB, SEC16A, SEC63, SEPTIN10, SEPTIN4, SETD1B, SF3A3, SFPQ,
SGIP1, SGK3, SH2D3A, SHANK1, SHANK3, SHC3, SHROOM3, SHTN1, SIPA1, SIPA1L1, SIRAL2, SKIC2, SLC39A7, SLC43A1, SLC9A8, SLF2, SLU7, SMARCA4, SMARCAD1, SMC3, SMCHD1, SMTNL2, SMURF1, SNAPC4, SNRK,
SNTA1, SOWAHA, SP100, SPATA31G1, SPEG, SPEN, SPIRE1, SPP2, SPR, SPRED1, SPRED2, SPTBN4, SRCIN1, SRRM1, SRSF10, SSH3, SSR3, SSRP1, STBD1, STIL, STRIP2, STX17, STX4, STYXL2, SUFU,
SUPT6H, SVIL, SYDE1, SYNE2, SYNPO, SYNRG, SYTL2, SYTL5, TACC1, TACC2, TASOR, TBC1D25, TBC1D30, TBC1D4, TBC1D5, TCAP, TCEA1, TCF12, TCF20, TDRD3, TFAP2A, TFPI, THOC5, THRAP3, THSD1,
THUMPD1, TJP1, TJP2, TJP3, TMEM131, TMEM132D, TMEM200A, TMEM51, TMX4, TNFAIP1, TNRC18, TNRC6B, TOP2B, TP53BP1, TP53BP2, TRAF6, TRAK2, TRAPPC8, TRERF1, TRIM24, TRIM28, TRPM7, TRRAP, TTC3, TTN,
TUT7, TVP23B, TVP23C, U2SURP, UBE2E3, UBE2O, UBE4B, UBN1, UBN2, UBR5, UHRF1, UNC13B, UPF3A, USP11, USP14, USP19, USP20, USP34, USP36, USP42, USP6NL, UTP18, VASH2, VCPIP1, VEPH1,
VEZT, VIPR1, VPS13D, WASHC2A, WASHC2C, WDR33, WDR37, WDTC1, WNK3, WWTR1, XIRP1, XIRP2, XPC, XRCC1, XRCC6, YAP1, ZBED4, ZBTB11, ZBTB20, ZBTB21, ZC3H12C, ZC3H13, ZC3H18, ZC3H8, ZDHHC14,
ZFC3H1, ZFYVE9, ZGPAT, ZMYM4, ZNF24, ZNF267, ZNF318, ZNF592, ZNF594, ZNF646, ZNF652, ZNF687, ZNF697, ZNF704, ZNF777, ZNF831, ZSCAN29
